# RP11-18B3.2

Organism: Homo sapiens
Source: miEAA, NPInter mature

microRNAs (1):
- hsa-miR-96-5p
